# cdc14a

Organism: Homo sapiens
Source: Harmonizome dataset GeneRIF Biological Term Annotations
Set type: biological term
Association: gene-biological term associations from literature-supported statements describing functions of genes
Measurement: association by literature curation

cell division cycle 14A. The protein encoded by this gene is a member of the dual specificity protein tyrosine phosphatase family. It is highly similar to Saccharomyces cerevisiae Cdc14, a protein tyrosine phosphatase involved in the exit of cell mitosis and initiation of DNA replication, suggesting a role in cell cycle control. This protein has been shown to interact with, and dephosphorylate tumor suppressor protein p53, and is thought to regulate the function of p53. Alternative splicing of this gene results in several transcript variants encoding distinct isoforms. [provided by RefSeq, Jul 2008] (NCBI Entrez Gene Database, 8556)

Genes (7):
AURKB, CDC14A, CDC25A, CDC25B, CDK1, MAPK6, WEE1
